Organism: Homo sapiens
Source: miEAA, NPInter mature

microRNAs (74):
hsa-miR-106a-3p hsa-miR-106b-3p hsa-miR-10a-3p hsa-miR-10b-3p hsa-miR-1205 hsa-miR-1264 hsa-miR-1279 hsa-miR-1297 hsa-miR-1323 hsa-miR-143-3p hsa-miR-149-3p hsa-miR-15a-3p hsa-miR-15b-3p hsa-miR-16-1-3p hsa-miR-17-3p hsa-miR-181d-5p hsa-miR-195-3p hsa-miR-20a-3p hsa-miR-20b-3p hsa-miR-2114-3p hsa-miR-218-1-3p hsa-miR-26a-2-3p hsa-miR-26b-3p hsa-miR-28-3p hsa-miR-3136-5p
hsa-miR-3148 hsa-miR-3155a hsa-miR-3163 hsa-miR-3167 hsa-miR-3180-3p hsa-miR-374b-3p hsa-miR-379-3p hsa-miR-411-3p hsa-miR-424-3p hsa-miR-4254 hsa-miR-4279 hsa-miR-4301 hsa-miR-4308 hsa-miR-431-3p hsa-miR-484 hsa-miR-493-3p hsa-miR-497-3p hsa-miR-503-5p hsa-miR-509-3-5p hsa-miR-509-3p hsa-miR-515-3p hsa-miR-516b-3p hsa-miR-518c-3p hsa-miR-518f-3p hsa-miR-519d-3p
hsa-miR-519e-3p hsa-miR-520a-3p hsa-miR-525-3p hsa-miR-526b-3p hsa-miR-544b hsa-miR-548a-3p hsa-miR-548d-3p hsa-miR-548e-3p hsa-miR-548f-3p hsa-miR-548n hsa-miR-548o-3p hsa-miR-548x-3p hsa-miR-551b-3p hsa-miR-559 hsa-miR-570-3p hsa-miR-576-3p hsa-miR-577 hsa-miR-600 hsa-miR-6835-3p hsa-miR-6838-5p hsa-miR-708-3p hsa-miR-876-3p hsa-miR-888-3p hsa-miR-93-3p

microRNA set: GPR63
